# rRNA methyltransferase activity

Organism: Gallus gallus
Source: Gene Ontology annotations
Aspect: molecular function
Evidence codes: IEA electronic annotation

Catalysis of the transfer of a methyl group from S-adenosyl-L-methionine to a nucleoside residue in an rRNA molecule. The methyl group can be transfered to the nucleobase or to the ribose group of the nucleoside.

Genes annotated directly (2):
- FTSJ3 (FtsJ homolog 3): enables, IEA
- NSUN4 (NOP2/Sun RNA methyltransferase family member 4): enables, IEA

Further genes annotated to more specific terms (18):
- DIMT1 (DIM1 dimethyladenosine transferase 1 homolog)
- EMG1 (EMG1, N1-specific pseudouridine methyltransferase)
- FDXACB1 (ferredoxin-fold anticodon binding domain containing 1)
- METTL15 (methyltransferase 15, mitochondrial 12S rRNA N4-cytidine)
- METTL25B (methyltransferase like 25B)
- MRM1 (mitochondrial rRNA methyltransferase 1)
- MRM2 (mitochondrial rRNA methyltransferase 2)
- MRM3 (mitochondrial rRNA methyltransferase 3)
- NOP2 (NOP2 nucleolar protein)
- NSUN2 (NOP2/Sun RNA methyltransferase family member 2)
- NSUN5 (NOP2/Sun RNA methyltransferase family member 5)
- SPOUT1 (SPOUT domain containing methyltransferase 1)
- TFB1M (transcription factor B1, mitochondrial)
- TFB2M (transcription factor B2, mitochondrial)
- TRMT2B (tRNA methyltransferase 2 homolog B)
- TRMT61B (tRNA methyltransferase 61B)
- WBSCR22 (Williams-Beuren syndrome chromosome region 22)
- ZCCHC4 (zinc finger CCHC-type containing 4)

Identifier: GO:0008649
Parent terms: is a RNA methyltransferase activity; is a S-adenosylmethionine-dependent methyltransferase activity; is a catalytic activity, acting on a rRNA
Child terms with annotated genes: rRNA (adenine) methyltransferase activity (6); rRNA (cytosine) methyltransferase activity (5); rRNA (guanine) methyltransferase activity (4); rRNA (uridine) methyltransferase activity (5); rRNA (pseudouridine) methyltransferase activity (1)
